# sour taste receptor activity

Organism: Macaca mulatta
Source: Gene Ontology annotations
Aspect: molecular function
Evidence codes: IEA electronic annotation

Combining with soluble sour compounds to initiate a change in cell activity. These receptors are responsible for the sense of sour taste.

Genes annotated directly (1):
- PKD2L1 (polycystin 2 like 1, transient receptor potential cation channel): contributes to, IEA

Identifier: GO:0033040
Parent terms: is a taste receptor activity
